Relations of Homo sapiens NFKBIE in curated interaction databases, through Pathway Commons

NFKBIE interacts with ANKHD1 (IntAct/BioGRID) [PMID 14743216, 21988832]; ANKRD17 (IntAct) [PMID 14743216]; ANKRD28 (IntAct/DIP) [PMID 14743216]; ARHGEF2 (IntAct) [PMID 14743216]; BAG2 (IntAct) [PMID 14743216]; BTRC (BioGRID) [PMID 10497169, 14743216]; C1QBP (IntAct/BioGRID) [PMID 14743216, 21988832]; CAD (IntAct) [PMID 14743216]; CALM2 (IntAct) [PMID 14743216]; CDH1 (BioGRID) [PMID 25468996]; CDRT15P3 (IntAct/BioGRID) [PMID 26186194, 28514442, 33961781]; CHUK (IntAct/DIP/HPRD) [PMID 14743216]; CLTC (IntAct) [PMID 14743216]; COPB2 (HPRD) [PMID 14743216]; CUL1 (DIP/HPRD) [PMID 14743216]; DLD (IntAct/BioGRID) [PMID 29128334]; EPRS1 (IntAct) [PMID 14743216]; FBXW11 (IntAct/DIP) [PMID 14743216]; HDAC4 (BioGRID) [PMID 15536134]; HDAC5 (BioGRID) [PMID 15536134]; HIF1AN (IntAct/BioGRID) [PMID 26972000]; HOOK1 (BioGRID) [PMID 28718761]; HSP90AA1 (IntAct) [PMID 14743216]; HSP90AB1 (IntAct) [PMID 14743216]; HSPA1A (BioGRID) [PMID 32687490].
NFKBIE interacts with HSPA1B (BioGRID) [PMID 32687490]; HSPA1L (IntAct) [PMID 14743216]; HSPA5 (IntAct) [PMID 14743216]; HSPA7 (BioGRID) [PMID 32687490]; HSPA8 (IntAct) [PMID 14743216]; HSPA9 (IntAct) [PMID 14743216]; IARS1 (IntAct) [PMID 14743216]; IKBKG (IntAct/HPRD) [PMID 14743216]; IL1A (HPRD) [PMID 10998424]; JUP (IntAct/BioGRID/HPRD) [PMID 16189514]; KBTBD7 (IntAct/BioGRID) [PMID 21988832]; KPNA3 (HPRD) [PMID 14743216]; LINC03124 (BioGRID) [PMID 33961781]; MYL9 (HPRD) [PMID 14743216]; NCOR2 (BioGRID) [PMID 15536134]; NFKB1 (IntAct/DIP/BioGRID/HPRD) [PMID 9315679, 14743216, 27609421, 35140242]; NFKB2 (BIND/IntAct/DIP/BioGRID/HPRD) [PMID 9135156, 9315679, 14743216]; NFKBIA (IntAct/BioGRID/HPRD) [PMID 14743216, 26496610]; NFKBIB (HPRD) [PMID 14743216]; PINK1 (IntAct) [PMID 29128334]; PPP6C (IntAct/DIP/HPRD) [PMID 14743216]; PPP6R1 (IntAct/DIP) [PMID 14743216, 16769727]; PPP6R2 (IntAct/DIP) [PMID 14743216, 16769727]; PPP6R3 (IntAct) [PMID 14743216]; PRKDC (IntAct) [PMID 14743216].
NFKBIE interacts with PRKN (IntAct/BioGRID) [PMID 29128334, 35256949]; PRPF4 (IntAct/BioGRID) [PMID 26496610]; PSMA5 (IntAct) [PMID 14743216]; PSME3 (IntAct) [PMID 14743216]; RARS1 (IntAct) [PMID 14743216]; REL (IntAct/DIP/BioGRID/HPRD) [PMID 8415639, 9135156, 9315679, 10706725, 14743216, 26186194 and 3 more]; RELA (IntAct/DIP/BioGRID/HPRD) [PMID 9315679, 9632795, 14743216, 21988832, 27609421, 29084252 and 1 more]; RELB (IntAct/BioGRID/HPRD) [PMID 14743216, 27609421, 28514442, 33961781]; RIGI (BioGRID) [PMID 32513696]; RUVBL2 (IntAct) [PMID 14743216]; SFPQ (IntAct) [PMID 14743216]; SKA3 (IntAct/BioGRID) [PMID 26496610]; SKP1 (IntAct/DIP/HPRD) [PMID 14743216]; TIMM50 (IntAct) [PMID 14743216]; TNIP1 (HPRD) [PMID 14743216]; TNIP2 (HPRD) [PMID 14743216]; TUBA3C (IntAct) [PMID 14743216]; TUBA3D (IntAct) [PMID 14743216]; TUBB (IntAct) [PMID 14743216]; TUBB4A (IntAct) [PMID 14743216]; UACA (IntAct) [PMID 14743216]; VCP (IntAct) [PMID 14743216]; XPO1 (BioGRID) [PMID 26673895]; YEATS4 (IntAct/BioGRID) [PMID 26496610].
NFKBIE is in a complex with CHUK (CORUM) [PMID 14743216]; COPB2 (CORUM) [PMID 14743216]; IKBKG (CORUM) [PMID 14743216]; KPNA3 (CORUM) [PMID 14743216]; NFKB1 (CORUM) [PMID 11973130, 12620219, 14743216, 15653317]; NFKB2 (CORUM) [PMID 14743216]; NFKBIA (CORUM) [PMID 14743216]; NFKBIB (CORUM) [PMID 14743216]; REL (CORUM) [PMID 9135156, 14743216]; RELA (CORUM) [PMID 9135156, 11973130, 12620219, 14743216, 15653317]; RELB (CORUM) [PMID 14743216]; SPAG9 (CORUM) [PMID 14743216]; TNIP1 (CORUM) [PMID 14743216]; TNIP2 (CORUM) [PMID 14743216].